Organism: Gallus gallus
Source: miEAA, miRBase Seed family mature

microRNAs (1):
gga-miR-12208-3p

microRNA set: ACACAGU
